Organism: Homo sapiens
Source: HGNC gene groups

Members (16):
INTS1 INTS10 INTS11 INTS12 INTS13 INTS14 INTS15 INTS2 INTS3 INTS4 INTS5 INTS6 INTS6L INTS7 INTS8 INTS9

Gene group: Integrator complex (INTS)
The Integrator complex associates with phosphorylated RNA polymerase II (RNAPII). This complex processes the 3′ end of the U-rich small nuclear RNA (snRNA). References: PMID:27427483, PMID:25675981, PMID:25410209.
Identifier: HGNC group 1366
